GO term: purine nucleoside monophosphate catabolic process
Species: Rattus norvegicus
Database: Gene Ontology annotations
Description: The chemical reactions and pathways resulting in the breakdown of purine nucleoside monophosphate, a compound consisting of a purine base linked to a ribose or deoxyribose sugar esterified with phosphate on the sugar.
Identifier: GO:0009128
Synonyms: purine nucleoside monophosphate breakdown; purine nucleoside monophosphate catabolism; purine nucleoside monophosphate degradation
Parent terms: is a nucleoside monophosphate catabolic process; is a purine nucleoside monophosphate metabolic process
Child terms with annotated genes: purine ribonucleoside monophosphate catabolic process (14); purine deoxyribonucleoside monophosphate catabolic process (11)
Aspect: biological process
Evidence codes: ISO sequence orthology

Genes annotated directly (1):
- Nt5c1a (5'-nucleotidase, cytosolic IA): acts upstream of or within, ISO

Further genes annotated to more specific terms (14):
Nt5c, Urah, Nt5c1b, Ada, Dnph1, Xdh, Gda, Urad, Ampd3, Hprt1, Nt5e, Nt5c2, Nt5m, Pnp
